Organism: Mus musculus
Source: Enrichr library MGI Mammalian Phenotype 2017
Set type: genes associated with a phenotype

Genes (35):
Arfgef3, Kcnj11, Abcc8, Irs2, Aqp7, Gnao1, Aldh1b1, Thra, Lep, Sytl4, Oprm1, Pik3cb, Hprt1, Hadh, Lepr, C1qtnf9, Kcnb1, Mir375, Pde3b, Insr, C1qtnf5, Sirt1, Pgr, INS, Ceacam1,
Slc2a4, Ace, Atf4, Atxn2, Ccdc80, Slc8a1, Tlr2, Ghrl, Mir184, Mapk13

Gene set: MP:0003058 increased insulin secretion
